UQCR-14L
Drosophila melanogaster, FlyEnrichr library WikiPathways 2018

Set type: genes taking part in a curated pathway

Genes (19):
COX6AL2 ATPsynC mt:CoII ATPsynB CG3803 ATPsynG UQCR-C2 mt:CoIII ND-SGDH COX5B Ucp4A COX4 ND-42 ATPsyngamma mt:CoI UQCR-C1 Ant2 ATPsynF ATPsynD
